Organism: Canis lupus familiaris
Source: miRDB v6.0
Method: targets predicted by MirTarget, scored from 50 to 100; a score above 80 is most likely real

Predicted targets, score 80 to 90 (36):
ANGPTL2 APOOL CCDC146 CDC42SE2 CDK8 CEP135 COLGALT1 CYCS DLD EDIL3 ELK3 ERAP1 ERBB3 FLRT2 GPR141 IQCB1 LSAMP LUZP6 MED1 NPHS1 NRXN1 NTN4 ONECUT1 PDE4D PGGT1B
PLEKHM3 PTHLH QPCTL RIT1 SAMD8 TCF12 TMEM71 TXNDC12 UBE4A USF3 WSB1

Predicted targets, score 90 to 100 (10):
CNTNAP2, H2BC7, KLHL29, PLCB4, ROCK1, H1-5, LRRC4C, UVRAG, CARTPT, RNF6

Transcript models since retired from RefSeq, score 80 or more (72):
- XM_014120337
- XM_014108250
- XM_014111702
- XM_014121149
- XM_005616692
- XM_850079
- XM_014116112
- XM_014112002
- XM_005622336
- XM_005627947
- XM_005630990
- XM_005621629
- XM_014109430
- XM_014109432
- XM_005627084
- XM_014111953
- XM_003433916
- XM_546015
- XM_005634571
- XM_014119639
- XM_014110257
- XM_005627085
- XM_005637877
- XM_005631100
- XM_005635384
- XM_014117524
- XM_005628336
- XM_005641565
- XM_014117413
- XM_014106875
- XM_014111010
- XM_014106774
- XM_014117522
- XM_005631099
- XM_005627082
- XM_856735
- XM_014117523
- XM_005628265
- XM_005635383
- XM_005618087
- XM_014106784
- XM_005630989
- XM_541146
- XM_003434814
- XM_005636681
- XM_014108247
- XM_014117525
- XM_014106766
- XM_005638451
- XM_014108248
- XM_005619075
- XM_861842
- XM_014110453
- XM_005616691
- XM_005626094
- XM_014121147
- XM_014106773
- XM_003639462
- XM_014116603
- XM_014106278
- XM_005626103
- XM_005618086
- XM_540305
- XM_005631101
- XM_014121148
- XM_005615663
- XM_005638449
- XM_014108249
- XM_014112915
- XM_005638450
- XM_014110450
- XM_014106775

microRNA: cfa-miR-599
